Disease: hydroxykynureninuria
Species: Caenorhabditis elegans
Database: Alliance of Genome Resources disease annotations
Description: An amino acid metabolic disorder characterized by impaired tryptophan metabolism resulting in high urinary excretion of kynurenine, xanthurenic acid and 3-hydroxykynurenine that has material basis in homozygous or compound heterozygous mutation in the KYNU gene on chromosome 2q22.2.
Identifier: DOID:0112257
Synonyms: kynureninase deficiency; KYNURENINASE DEFICIENCY, PARTIAL; xanthurenic aciduria
Parent terms: is a autosomal recessive disease; is a amino acid metabolic disorder
Evidence codes: IEA electronic annotation

Associated genes (1):
- kynu-1 (Kynureninase): implicated via orthology, IEA based on KYNU (Hsa)
